# FOXN2 (forkhead box N2)

Organism: Homo sapiens
Source: ChEA3 tissue library, fibroblast
Content: genes co-expressed with the factor in samples of this tissue

Co-expressed genes (300):
RP11-73B8.2 ZFP30 MSH6 ESCO2 ZNF699 BNIP3P30 VN1R88P ZNF479 ZNF723 AACSP1 BNIP3P35 MSH2 ZNF492 DHRS2 SLC9A3P2 OR7E19P LIFR OR7H1P AC004004.2 ZNF733P ZNF841 MARK2P11 MIMS1 OR2L13 SKP2
RNMT UBTFL3 SFTA3 MEIOB ZNF714 FRG2EP ZNF730 BNIP3P31 CH17-53B9.2 NUP155 LRPPRC H1-2 ZNF676 FTCD ZNF542P CCDC144NL H2AC19 H1-4 AC092664.1 PRELID3B ZNF679 ZNF727 ZNF607 HLTF NKX2-1
ZNF680P1 DEK MPP7 THAP12P8 C1QL4 SMCHD1 H2BC18 CCT5 SUMO2P1 RP11-561N12.2 ZNF738 H2AZ2 ZNF98 BACH1 PRKCE ZNF451 PPM1B KNTC1 CEP192 ZNF729 USP37 MRGBP ZNF736 MAPK9 MCFD2
TEX19 NUCKS1 ZNF849P FIGNL1 ARFGEF2 DYRK1A H2AC11 RP3-486D24.1 DNAH11 H2BC27P YES1 H2AC13 ADARB1 THADA H1-5 H2BC8 ZFX RP11-10F11.3 TOPBP1 H1-3 ICE1 ZNF45 SLF2 UGCG OR2X1P
TRIP13 RIF1 SMG1P1 ZNF257 SPATA31C2 H3C10 SRBD1 WAPL TCFL5 TASOR RBL1 ZNF850 TMPO G3BP1 RPS10P5 EIF2S3 PCLO MOB1A LONRF2P1 ZNF460 PSG9 ITCH ZNF431 LTN1 ZNF681
SEH1L CBX3 H2BC9 ZFP82 SMU1 GID8 CLPTM1L ZNF99 ZNF121 FBXO11 WDR74 LIN54 TOR1AIP2 MPHOSPH9 BCHE RP11-440D17.2 CCDC138 AC002310.11 H3C3 VN1R85P SLCO4A1 AJAP1 RP11-359H18.2 RSBN1L LIN7C
CHD1 WDR76 ZNF354C RLIM ZNF283 H3C7 H2BC5 BRWD1 INTS2 H3C12 ZNF695 RANBP2 CBX5 CSNK1A1 SMG1P3 DOCK2 CCT6A EEIG2 PPP6R3 GON4L H3C8 PPP4R1 CTD-2561J22.2 ERBIN ZNF417
SENP1 ZNF221 CDCA7L DIDO1 BNIP3P29 DCAF16 CBFB CDV3 POLQ TBL1XR1 CEP97 MED13 SNAPC1 ZNF354B MAK16 LARP4 SPC24 ATP2B1 STK4 ZNF718 TMEM209 H2BC12 RELL1 LMBRD2 H2BC11
RPL21P11 TOP2A ZNF780B AC013461.1 ZNF345 ZNF845 CSE1L AURKA ZNF675 RP11-740C1.2 ATF2 STOX1 SOCS5 SDC4 MIER1 ZNF404 ZNF788P VMA21 SKIL TMEM33 SAR1B PREPL PDS5A MTRNR2L3 GAS2L3
H3C15 H3C14 ARK2N POMK EXOSC2 SP3 OR4K7P RBM27 PANK3 ZNF808 RP1-34B20.21 UBBP4 XRCC5 SET ZNF543 STARD7 CASP8AP2 PPP1R12A PALS2 CPLANE1 OR2L8 SMAD5 HAUS6 BNIP3P24 PPIAP11
UHMK1 RPL12P38 CENPL GTF2IP2 AEBP2 POLA1 H2BC4 NKX2-8 TFAM H2AC16 ANAPC1 FANCM CENPF MIS18BP1 RAB21 NRIP1 IL7R RPL23AP74 H2BC21 ZNF716 ERCC6L ZNF708 KIF11 NPM1 ARHGEF10
TPD52 BRIP1 PAFAH1B2 REEP3 KLHL11 SETX CAPZA1 H2BC17 ZNF43 SLC5A3 ZNF28 PUS7L KNL1 EEF1A1P25 RFC1 SUZ12 RETREG3 MCM2 ARPP19 GTF2A1 PSG2 HELZ2 SLFN11 ARL13B LMNB2
